NDOR1
Homo sapiens, miEAA, miRTarBase mature

microRNAs (35):
hsa-miR-4665-5p hsa-miR-6870-5p hsa-miR-6756-5p hsa-miR-4492 hsa-miR-4447 hsa-miR-4795-5p hsa-miR-5698 hsa-miR-7111-5p hsa-miR-653-3p hsa-miR-92a-2-5p hsa-miR-762 hsa-miR-937-5p hsa-miR-4472 hsa-miR-6132 hsa-miR-4446-3p hsa-miR-5001-5p hsa-miR-1275 hsa-miR-1304-3p hsa-miR-18a-3p hsa-miR-4439 hsa-miR-6823-5p hsa-miR-5009-5p hsa-miR-5580-5p hsa-miR-6766-5p hsa-miR-6836-5p
hsa-miR-625-5p hsa-miR-3136-5p hsa-miR-125b-5p hsa-miR-8058 hsa-miR-4498 hsa-miR-4723-5p hsa-miR-943 hsa-miR-5010-5p hsa-miR-6090 hsa-miR-4525
